microRNA set: negative regulation of mitotic chromosome condensation (GO:1905213)
Species: Mus musculus
Database: miEAA, GO Annotations indirect mature

microRNAs (2):
mmu-miR-1903, mmu-miR-99a-5p
